# Ichthyosis Follicularis, Atrichia, and Photophobia Syndrome 2

Organism: Rattus norvegicus
Source: Rat Genome Database disease ontology annotations
Evidence codes: ISO sequence orthology

Genes annotated directly (1):
- Srebf1 (sterol regulatory element binding transcription factor 1): ISO from OMIM; ISO from ClinVar PMID:25741868

Identifier: DOID:9004587
Synonyms: follicular ichthyosis, atrichia, and photophobia syndrome 2; follicular ichthyosis with atrichia and photophobia syndrome 2; IFAP2; IFAP syndrome 2
Parent terms: is a IFAP Syndrome
